Pancreas-pancreatic Stellate Cell
Homo sapiens, Enrichr library Tabula Sapiens

Set type: marker genes of a cell type
Resource: https://tabula-sapiens-portal.ds.czbiohub.org/

Genes (100):
ACTG1, APOD, C11orf96, C1R, CALD1, CD63, CEBPD, CST3, DCN, EEF1A1, FBLN1, FTH1, FTL, H3-3B, IFITM2, IFITM3, IGFBP4, IGFBP5, IGFBP7, LGALS1, MGP, MT-ATP6, MT-CO1, MT-CO2, MT-CO3,
MT-CYB, MT-ND1, MT-ND2, MT-ND3, MT-ND4, MT1X, MT2A, PTMA, RPL10A, RPL11, RPL12, RPL13A, RPL14, RPL15, RPL18, RPL18A, RPL19, RPL21, RPL23A, RPL26, RPL28, RPL29, RPL3, RPL30, RPL32,
RPL34, RPL35, RPL35A, RPL36, RPL37, RPL37A, RPL39, RPL41, RPL5, RPL6, RPL7A, RPL8, RPL9, RPLP0, RPLP1, RPLP2, RPS11, RPS13, RPS14, RPS15, RPS15A, RPS16, RPS18, RPS19, RPS2,
RPS23, RPS24, RPS25, RPS27, RPS27A, RPS28, RPS29, RPS3, RPS3A, RPS4X, RPS6, RPS7, RPS8, RPS9, S100A6, SERPINF1, SPARCL1, TAGLN, TIMP1, TIMP3, TMSB10, TMSB4X, TPT1, TXNIP, VIM
